# non-syndromic intellectual disability

Organism: Rattus norvegicus
Source: Alliance of Genome Resources disease annotations
Evidence codes: IEA electronic annotation

An intellectual disability that is characterized by the absence of associated medical and behavioral signs and symptoms.

Associated genes (2):
- Tecr (trans-2,3-enoyl-CoA reductase): implicated via orthology, IEA based on TSC13 (Sce)
- Tecrl (trans-2,3-enoyl-CoA reductase-like): implicated via orthology, IEA based on TSC13 (Sce)

Further genes annotated to more specific terms (35):
Acsl3, Acsl4, Alx4, Arx, Brwd3, Cstf2, Dlg3, Fgd1, Fgf13, Frmpd4, Ftsj1, Gdi1, Huwe1, Il1rapl1, Iqsec2, Kif4a, Klhl15, LOC102551255, Mid2, Nexmif, Ogt, Pak3, Rps6ka3, Slitrk2, Srpk3,
Steep1, Syn1, Syp, Thada, Tspan7, Usp27x, Usp9x, Usp9y, Zfp711, Zmym3

Identifier: DOID:0050889
Parent terms: is a intellectual disability
Child terms with annotated genes: non-syndromic X-linked intellectual disability (35)
